Organism: Homo sapiens
Source: Enrichr library DisGeNET
Set type: genes associated with a disease
Resource: https://www.disgenet.org

Genes (13):
CD28, IL6, CLDN5, IL10, RNMT, CXCL10, SH3TC2, MPZ, GJB1, LAMC2, CSF2, PMP22, CXCR3

Gene list: Inflammatory neuropathy
